Organism: Homo sapiens
Source: Gene Ontology annotations
Aspect: biological process
Evidence codes: IDA direct assay; IEA electronic annotation

Genes annotated directly (6):
- DNPH1 (2'-deoxynucleoside 5'-phosphate N-hydrolase 1): involved in, IEA
- NT5C1A (5'-nucleotidase, cytosolic IA): involved in, IDA PMID:11133996
- NT5C2 (5'-nucleotidase, cytosolic II): involved in, IDA PMID:21873433
- PNP (purine nucleoside phosphorylase): involved in, IDA PMID:6771276
- URAD (ureidoimidazoline (2-oxo-4-hydroxy-4-carboxy-5-) decarboxylase): involved in, IEA
- XDH (xanthine dehydrogenase): involved in, IDA PMID:1619276

Further genes annotated to more specific terms (1):
ALLC

GO term: allantoin metabolic process
The chemical reactions and pathways involving allantoin, (2,5-dioxo-4-imidazolidinyl)urea, an intermediate or end product of purine catabolism.
Identifier: GO:0000255
Synonyms: allantoin metabolism
Parent terms: is a metabolic process
Child terms with annotated genes: allantoin catabolic process (1)
